GO term: immune system process
Species: Rattus norvegicus
Database: Gene Ontology annotations
Description: Any process involved in the development or functioning of the immune system, an organismal system for calibrated responses to potential internal or invasive threats.
Identifier: GO:0002376
Parent terms: is a biological_process
Child terms with annotated genes: leukocyte homeostasis (105); somatic diversification of immune receptors (53); immune effector process (381); activation of immune response (363); myeloid cell homeostasis (168); B cell selection (4); antigen sampling in mucosal-associated lymphoid tissue (1); production of molecular mediator of immune response (50); tolerance induction (22); immune system development (200); immune response (1167); antigen processing and presentation (105); lymphocyte costimulation (29); T cell selection (49); leukocyte activation (658); leukocyte migration (233); immunological memory process (5)
Aspect: biological process
Further genes annotated only to more specific terms: 1936
Evidence codes: IBA biological aspect of ancestor; IEA electronic annotation; ISO sequence orthology

Genes annotated directly (2):
- Ahr (aryl hydrocarbon receptor): involved in, ISO
- Atm (ATM serine/threonine kinase): acts upstream of or within, ISO

Genes annotated directly: involved in, IEA (24):
Cd160, Tcf7, Zbp1, Ebi3, Il18rap, C5, Card11, Tnfaip3, Ccl25, Jak2, Ifngr1, Dnaja3, Sh2d1a, Ptx3, Ptprj, Xrcc6, Lcp2, Cd80, Kmt2a, Jaml, Zfp683, Il16, Cd79b, Cd3d

Genes annotated directly: involved in, IBA (5):
Irf4, Irf1, Irf9, Irf3, Irf6
